Organism: Homo sapiens
Source: Harmonizome dataset GeneRIF Biological Term Annotations
Set type: biological term
Association: gene-biological term associations from literature-supported statements describing functions of genes
Measurement: association by literature curation

Genes (21):
ADD1 AKT1 APOE AQP1 CCL2 CD36 CRP CXCL10 CXCL8 CXCL9 FLT1 GFAP HRAS MMP2 MMP9 NAMPT PGF S100B TLR4 VEGFA VWF

Set: hematoma
